# regulation of cell-matrix adhesion

Organism: Sus scrofa
Source: Gene Ontology annotations
Aspect: biological process
Evidence codes: IBA biological aspect of ancestor; IEA electronic annotation

Any process that modulates the frequency, rate or extent of attachment of a cell to the extracellular matrix.

Genes annotated directly (3):
- TSC1 (TSC complex subunit 1): involved in, IEA
- EMP2 (epithelial membrane protein 2): involved in, IBA; IEA
- BST1 (bone marrow stromal cell antigen 1): involved in, IEA

Further genes annotated to more specific terms (61):
- ABL1 (ABL proto-oncogene 1, non-receptor tyrosine kinase)
- ACER2 (alkaline ceramidase 2)
- ACTG1 (actin gamma 1)
- ADAM15 (ADAM metallopeptidase domain 15)
- APOD (apolipoprotein D)
- CCL25 (C-C motif chemokine ligand 25)
- CCL28 (C-C motif chemokine ligand 28)
- CD3E (CD3 epsilon subunit of T-cell receptor complex)
- CDH13 (cadherin 13)
- CDK6 (cyclin dependent kinase 6)
- CDKN2A (cyclin dependent kinase inhibitor 2A)
- CUL5 (cullin 5)
- DAPK3 (death associated protein kinase 3)
- DLC1 (DLC1 Rho GTPase activating protein)
- DMTN (dematin actin binding protein)
- DUSP22 (dual specificity phosphatase 22)
- DUSP3 (dual specificity phosphatase 3)
- EFEMP2 (EGF containing fibulin extracellular matrix protein 2)
- EFNA5 (ephrin A5)
- EPHA1 (EPH receptor A1)
- FERMT1 (FERM domain containing kindlin 1)
- FERMT2 (FERM domain containing kindlin 2)
- FUT1 (fucosyltransferase 1 (H blood group))
- GDPD2 (glycerophosphodiester phosphodiesterase domain containing 2)
- GREM1 (gremlin 1, DAN family BMP antagonist)
- HOXA7 (homeobox A7)
- HRG (histidine rich glycoprotein)
- IQSEC1 (IQ motif and Sec7 domain ArfGEF 1)
- ITGB1BP1 (integrin subunit beta 1 binding protein 1)
- JAG1 (jagged canonical Notch ligand 1)
- JUP (junction plakoglobin)
- KDR (kinase insert domain receptor)
- LDB1 (LIM domain binding 1)
- LIMCH1 (LIM and calponin homology domains 1)
- MACF1 (microtubule actin crosslinking factor 1)
- MMP12 (matrix metallopeptidase 12)
- NEXMIF (neurite extension and migration factor)
- NRP1 (neuropilin 1)
- OSBPL3 (oxysterol binding protein like 3)
- PEAK1 (pseudopodium enriched atypical kinase 1)
- PHLDB2 (pleckstrin homology like domain family B member 2)
- PLEKHA2 (pleckstrin homology domain containing A2)
- PLET1 (placenta expressed transcript 1)
- PLPP3 (phospholipid phosphatase 3)
- PPM1F (protein phosphatase, Mg2+/Mn2+ dependent 1F)
- PRKCA (protein kinase C alpha)
- PTK2B (protein tyrosine kinase 2 beta)
- PTPRJ (protein tyrosine phosphatase receptor type J)
- RAB40C (RAB40C, member RAS oncogene family)
- RASA1 (RAS p21 protein activator 1)
- RHOD (ras homolog family member D)
- RNF7 (ring finger protein 7)
- RRAS (RAS related)
- SEMA3E (semaphorin 3E)
- SERPINE1 (serpin family E member 1)
- SKAP1 (src kinase associated phosphoprotein 1)
- TEK (TEK receptor tyrosine kinase)
- THBS1 (thrombospondin 1)
- THY1 (Thy-1 cell surface antigen)
- VCL (vinculin)
- VEGFA (vascular endothelial growth factor A)

Identifier: GO:0001952
Parent terms: is a regulation of cell-substrate adhesion
Regulates: regulates cell-matrix adhesion
Child terms with annotated genes: negative regulation of cell-matrix adhesion (22); positive regulation of cell-matrix adhesion (26); regulation of focal adhesion assembly (34); regulation of endothelial cell-matrix adhesion (4); regulation of smooth muscle cell-matrix adhesion (3)
